Organism: Homo sapiens
Source: Enrichr library Rare Diseases AutoRIF ARCHS4 Predictions
Set type: genes associated with a disease
Resource: https://amp.pharm.mssm.edu/geneshot/

Genes (200):
ABCC1, ABCD1, ACP2, ACTN1, ADAM9, ADGRA2, AMPD3, ANO6, ANPEP, ANXA11, ANXA5, ARHGAP31, ARHGEF11, ARHGEF2, ATP13A3, BCL3, C1QA, C1QC, C1R, C1S, CAPN2, CAPNS1, CAPZB, CAST, CCR5,
CD14, CD151, CD68, CD81, CEBPB, CHMP4B, CHPF2, CLCF1, CLIC4, CREG1, CTSA, CTSB, CTSD, CTSL, CTSZ, CYFIP1, DAB2, DRAM1, EFEMP2, EHBP1L1, EHD1, EHD2, EHD4, ELF4, EMILIN1,
EMILIN2, ENG, EPAS1, FAM20C, FBN1, FCGRT, FLII, FLNA, FNDC3B, FOSL2, FSTL1, FURIN, GAA, GAS6, GNAI2, GNS, GPR84, GRINA, GRN, H6PD, HDLBP, HEG1, HEXB, ICAM1, IER3,
IFNGR2, IGF2R, IL13RA1, INF2, ISY1-RAB43, ITGB1, ITGB5, LACTB, LAMB2, LAMC1, LAMP1, LASP1, LGALS1, LHFPL2, LILRB4, LMNA, LRP1, LRP10, LTBP2, MAN2B1, MAP2K3, MAPKAPK2, METRNL, MGAT1, MGAT4B,
MMP14, MMP19, MOB3C, MRC2, MSC, MVP, MXRA8, MYH9, MYO1C, MYO9B, MYOF, NAGLU, NBL1, NDST1, NECTIN2, NFKB1, NFKB2, NIBAN2, NINJ1, NUCB1, OGFR, PACSIN2, PALM2AKAP2, PDCD1LG2, PFKFB3,
PI4K2A, PICALM, PLAUR, PLCB3, PLEKHM2, PLEKHO2, PLXNB2, PLXND1, PNPLA6, PPARD, PPP1R18, PSAP, PXDC1, RAB35, RAB5C, RAB7B, RAPGEF1, RCN3, RELB, RHOC, RIPK1, RNF19B, RNH1, RRAS, RRBP1,
SBNO2, SDF4, SEC61A1, SIGLEC1, SIRPA, SLC12A4, SLC15A3, SLC16A3, SLC39A13, SLC39A7, SNX33, SNX9, SOCS3, SPHK1, SPSB1, SQOR, SQSTM1, SRC, STAB1, SURF4, SZRD1, TBC1D2B, TCIRG1, TFE3, TGFBI,
TGFBR2, TGOLN2, TICAM1, TIMP2, TLN1, TMBIM1, TMEM127, TNFAIP2, TNFRSF1A, TNIP1, TNS3, TOM1, TPCN1, TPM4, TPP1, TRAM1, TRIM25, TRIP10, TSPAN4, TYMP, VASP, WDR1, ZC3H12A, ZDHHC5, ZYX

Gene set: Endomyocardial fibrosis
